Organism: Homo sapiens
Source: Enrichr library OMIM Expanded
Set type: genes associated with a disease
Resource: http://www.omim.org/downloads

Genes (88):
ADCY1, ADCY2, ADCY5, ADORA2A, ADRB2, AHR, AIP, AKAP13, APC, ARHGEF4, ARNT, AXIN2, BRCA2, BUB1, CAV1, CAV3, CCND1, CDK1, CDKN2A, CDX2, CEBPA, CGA, CREB1, CREBBP, CRHR1,
CSNK2A1, CSNK2A2, CTBP1, CTNNB1, CXCR2, DRD1, DRD2, EGFR, EP300, FOS, FUS, GIPC1, GNAI2, GNAQ, GNAS, GTF2B, HDAC2, HMGA2, HNF1A, HNF1B, HNF4A, HSP90AA1, IGF1R, IQGAP1, JAK1,
JAK2, KPNA2, KRAS, LHB, LHCGR, MANF, MEN1, NCOR2, NFKB1, NHERF1, NR2F1, OPRD1, PALLD, PIK3R1, PLAG1, POU2F1, PPARA, PPP2CA, PRKACA, PTGIR, PTK2, PTPN13, PTPRK, PTPRU, RBBP8,
RELA, RGS18, SMAD1, SMAD4, ST11, STAT3, STK11, TFAP2A, THRA, TP53, TSHB, TSHR, VIPR1

Gene list: pancreatic cancer
